Organism: Mus musculus
Source: Mouse Genome Informatics, Mammalian Phenotype annotations of single-gene genotypes

Genes whose perturbation gives this phenotype (7):
- Esr1 (estrogen receptor 1 (alpha)): Esr1<tm1Ksk>/Esr1<tm1Ksk> PMID:11070086
- Socs2 (suppressor of cytokine signaling 2): Socs2<tm1Wehi>/Socs2<tm1Wehi> PMID:22562833
- Nucks1 (nuclear casein kinase and cyclin-dependent kinase substrate 1): Nucks1<tm1.2Vter>/Nucks1<tm1.2Vter> PMID:24931609
- Lmna (lamin A): Lmna<em1Fenz>/Lmna<+> PMID:36583724
- Cyp19a1 (cytochrome P450, family 19, subfamily a, polypeptide 1): Cyp19a1<tm1Toda>/Cyp19a1<tm1Toda> PMID:12553872; Cyp19a1<tm1Esi>/Cyp19a1<tm1Esi> PMID:11070087
- Htr2c (5-hydroxytryptamine (serotonin) receptor 2C): Htr2c<tm1Jul>/Y PMID:7700379; Htr2c<tm1Jul>/Y PMID:9771748
- Pomc (pro-opiomelanocortin-alpha): Pomc<tm1Low>/Pomc<tm1Low> PMID:12697680

Phenotype: increased renal fat pad weight
greater than average weight of the encapsulated adipose tissue associated with the kidney
Identifier: MP:0009302
Synonyms: increased renal fat depot weight
Parent terms: is a abnormal renal fat pad morphology
